# HEC-1 (part 1 of 2)

Organism: Homo sapiens
Source: Harmonizome dataset COSMIC Cell Line Gene Mutation Profiles
Set type: cell line
Association: gene-cell line associations by mutation of gene in cell line
Measurement: gene mutation by data aggregation

Genes (4142):
A1BG, A4GALT, AARS1, AARS2, AARSD1, AATF, ABCA1, ABCA12, ABCA13, ABCA2, ABCA3, ABCA4, ABCA6, ABCA8, ABCA9, ABCB4, ABCB5, ABCB6, ABCC1, ABCC10, ABCC12, ABCC3, ABCC5, ABCC8, ABCF2,
ABHD10, ABHD15, ABHD17A, ABHD4, ABI3BP, ABL1, ABL2, ABLIM3, ACAA2, ACACA, ACACB, ACAD11, ACAD8, ACAN, ACAP3, ACAT1, ACBD5, ACE, ACE2, ACER1, ACIN1, ACLY, ACOT12, ACOT6, ACOT8,
ACOX1, ACP2, ACSF2, ACSL6, ACSM1, ACTA1, ACTL6B, ACTN1, ACTR2, ACTR5, ACVR1, ACVRL1, ACY1, ACY3, ADAM17, ADAM23, ADAM32, ADAMTS12, ADAMTS13, ADAMTS14, ADAMTS15, ADAMTS18, ADAMTS2, ADAMTS4, ADAMTS6,
ADAMTS7, ADAMTSL3, ADAMTSL4, ADAP2, ADAR, ADCK2, ADCY1, ADCY2, ADCY4, ADCY5, ADCY6, ADCY7, ADCY9, ADCYAP1, ADCYAP1R1, ADGRA1, ADGRB3, ADGRD2, ADGRE4P, ADGRF2P, ADGRG2, ADGRL2, ADGRL3, ADGRV1, ADIPOQ,
ADM2, ADORA2A-AS1, ADORA3, ADPGK, ADRA1D, AFAP1, AFDN, AFF1, AFF3, AFG2A, AFG3L2, AFM, AGAP3, AGER, AGMO, AGPAT5, AGTPBP1, AGXT2, AHCYL1, AHNAK, AHNAK2, AHSA1, AHSP, AICDA, AIFM2,
AIRE, AK1, AKAP1, AKAP11, AKAP12, AKAP13, AKR1C2, AKT2, ALAS2, ALDH18A1, ALDH1L1, ALDH1L2, ALDH2, ALDH7A1, ALDH9A1, ALDOA, ALDOC, ALG1, ALG10B, ALG12, ALG8, ALKBH2, ALKBH6, ALMS1, ALOX15,
ALOX5, ALOXE3, ALPG, ALPK2, ALPP, ALS2, ALS2CL, AMBRA1, AMDHD2, AMER2, AMER3, AMH, AMIGO3, AMOTL1, AMOTL2, AMPD1, AMPD2, AMPH, AMT, ANAPC1, ANAPC2, ANAPC7, ANGPT1, ANGPTL1, ANGPTL3,
ANGPTL7, ANK1, ANK2, ANKFN1, ANKHD1, ANKHD1-EIF4EBP3, ANKIB1, ANKMY1, ANKRD11, ANKRD13C-DT, ANKRD17, ANKRD18B, ANKRD26, ANKRD28, ANKRD30B, ANKRD30BL, ANKRD34A, ANKRD36, ANKRD36C, ANKRD42, ANKRD45, ANKRD50, ANKRD52, ANKRD6, ANKS1A,
ANKS1B, ANKS3, ANO1, ANO2, ANO4, ANO6, ANO7, ANO9, ANPEP, ANTXR1, ANXA11, ANXA6, ANXA7, AOX1, AP1B1, AP1G1, AP2M1, AP3D1, AP3M1, AP3M2, AP4B1, AP4M1, APBA1, APBA2, APBB1,
APBB1IP, APBB3, APC, APC2, APCDD1L, APEH, APEX2, APLP2, APOB, APOBEC3A, APOBEC3B, APOBEC3G, APOBEC3H, APOC3, APPBP2, APTX, AQP10, AQP7, AQR, AR, ARAP2, ARAP3, AREL1, ARF5, ARFGAP1,
ARFGAP2, ARFGEF2, ARG2, ARGFX, ARHGAP11A, ARHGAP15, ARHGAP17, ARHGAP18, ARHGAP21, ARHGAP23, ARHGAP26, ARHGAP28, ARHGAP32, ARHGAP33, ARHGAP35, ARHGAP36, ARHGAP42, ARHGAP6, ARHGDIA, ARHGEF1, ARHGEF10, ARHGEF10L, ARHGEF11, ARHGEF12, ARHGEF15,
ARHGEF17, ARHGEF18, ARHGEF19, ARHGEF25, ARHGEF26, ARHGEF33, ARHGEF6, ARID1A, ARID1B, ARID2, ARID5B, ARL13A, ARMC2, ARMC5, ARPP21, ARR3, ARRDC3, ARSB, ARSH, ARSI, ARSL, ART3, ARVCF, ASAP2, ASCL4,
ASF1A, ASH2L, ASPH, ASPNAT, ASS1, ASXL1, ASZ1, ATAD2, ATAD2B, ATAD3B, ATAD3C, ATAT1, ATF7, ATF7IP, ATF7IP2, ATG13, ATG14, ATG2A, ATG5, ATL1, ATL2, ATM, ATN1, ATP10B, ATP10D,
ATP11A, ATP13A2, ATP13A3, ATP1A1, ATP1A2, ATP1A3, ATP1A4, ATP2A1, ATP2A2, ATP5MG, ATP6AP2, ATP6V0A1, ATP6V0A4, ATP6V1A, ATP6V1B2, ATP6V1H, ATP7A, ATP8A2, ATP8B1, ATP8B3, ATP9B, ATR, ATRN, ATRNL1, ATXN7,
AURKA, AURKAIP1, AUTS2, AVPI1, AVPR1B, AXIN2, AXL, B3GALT2, B3GAT3, B3GNT7, B4GALNT1, B4GALNT2, B4GALNT3, BAALC, BAAT, BACH2, BAG3, BAG5, BAG6, BAHCC1, BAIAP2, BAP1, BARHL2, BATF2, BATF3,
BAZ2A, BAZ2B, BBS1, BBX, BCCIP, BCKDHA, BCL11A, BCL11B, BCL2L11, BCL6B, BCL9, BCLAF1, BCO1, BDH1, BDNF, BDP1, BEND7, BEX2, BGN, BHMT2, BICD2, BIRC3, BIRC6, BIRC7, BIVM,
BLM, BLNK, BLTP2, BLTP3B, BLVRA, BMAL2, BMP1, BMP10, BMP2, BMP7, BMPR2, BMS1, BNC2, BOD1L1, BRAT1, BRCA2, BRD10, BRD2, BRD9, BRF1, BRF2, BRINP2, BRINP3, BRWD1, BRWD3,
BSCL2, BSG, BSN, BSPRY, BTAF1, BTBD10, BTBD2, BTBD3, BTBD6, BTD, BTN2A1, BTNL3, BTNL8, BUB1, BUB1B, BYSL, C1QL2, C1QTNF2, C1QTNF5, C1QTNF7, C2CD2, C2CD3, C3, C8A, C9,
CA12, CA13, CA5A, CABIN1, CABS1, CACNA1B, CACNA1C, CACNA1E, CACNA1F, CACNA1G, CACNA1H, CACNA1I, CACNA1S, CACNA2D2, CACNA2D3, CACNA2D4, CACNB1, CACNB2, CACNB4, CACNG1, CACNG2, CADM1, CADM3, CALCOCO1, CALCOCO2,
CALHM2, CALR, CAMK2A, CAMKK2, CAMKV, CAMSAP1, CAMSAP3, CAMTA1, CAND2, CAP1, CAPN1, CAPN10, CAPN2, CAPN5, CAPN7, CARD10, CARD11, CARD6, CARD9, CARMIL1, CARMIL2, CASP8, CASQ2, CASZ1, CATSPERB,
CBFA2T2, CBL, CBLC, CBLL2, CBX3, CCAR2, CCDC12, CCDC120, CCDC124, CCDC136, CCDC175, CCDC34, CCDC39, CCDC40, CCDC57, CCDC63, CCDC71, CCDC74A, CCDC77, CCDC78, CCDC80, CCDC83, CCDC88B, CCDC88C, CCDC9,
CCDC97, CCIN, CCL15, CCL23, CCM2, CCNB2, CCNF, CCNI, CCNI2, CCNL1, CCNY, CCR10, CCRL2, CCT5, CD109, CD163L1, CD2, CD22, CD274, CD276, CD33, CD4, CD44, CD70, CD81,
CD8A, CD93, CD96, CDA, CDC14B, CDC16, CDC27, CDC37, CDC40, CDC42BPA, CDC42BPB, CDC42EP1, CDC42EP3, CDC42EP4, CDCA2, CDCA3, CDCA8, CDH10, CDH12, CDH13, CDH20, CDH23, CDH26, CDH3, CDH4,
CDH5, CDH6, CDH7, CDH9, CDHR2, CDHR4, CDK19, CDK20, CDK5, CDK5RAP2, CDK9, CDKL1, CDKL2, CDKL3, CDKL5, CDON, CDS2, CEACAM4, CEACAM5, CECR2, CELA1, CELA2B, CELF3, CELF4, CELF5,
CELSR1, CELSR2, CELSR3, CEMIP2, CEND1, CENPB, CENPE, CENPF, CENPT, CEP120, CEP131, CEP162, CEP170, CEP170B, CEP192, CEP250, CEP350, CEP57L1, CEP68, CEP70, CEP95, CEP97, CERK, CERT1, CES1,
CES2, CES4A, CES5A, CETN1, CFAP184, CFAP263, CFAP44, CFAP46, CFAP65, CFAP74, CFAP97, CFB, CFLAR, CFTR, CGB2, CGN, CGNL1, CGREF1, CHAD, CHAT, CHD1L, CHD3, CHD4, CHD5, CHD6,
CHD7, CHFR, CHID1, CHL1, CHML, CHN2, CHRD, CHRDL2, CHRM4, CHRNA4, CHRNA6, CHRNB2, CHST11, CHST5, CHST8, CHSY1, CIAO3, CIBAR2, CIC, CIITA, CILK1, CISH, CKAP2, CKAP5, CKB,
CLASP2, CLCN1, CLCN2, CLCN3, CLCN6, CLCNKB, CLDN9, CLEC16A, CLEC17A, CLEC4G, CLIP2, CLK4, CLMN, CLN3, CLNK, CLPTM1, CLSPN, CLTC, CLTCL1, CLUH, CMAHP, CMTM5, CMTR1, CNGA4, CNGB1,
CNIH1, CNKSR2, CNN1, CNN2, CNNM1, CNNM3, CNOT10, CNOT12, CNOT4, CNOT7, CNTN3, CNTN5, CNTN6, CNTNAP1, CNTNAP3, CNTRL, COBL, COG3, COL11A1, COL11A2, COL12A1, COL13A1, COL14A1, COL15A1, COL16A1,
COL17A1, COL21A1, COL22A1, COL25A1, COL27A1, COL2A1, COL4A1, COL4A3, COL4A5, COL5A1, COL5A3, COL6A1, COL6A2, COL6A3, COL6A6, COL7A1, COL8A1, COL8A2, COL9A3, COMT, COPB2, COPS2, COPS5, COPS7B, COQ2,
COQ5, COQ7, CORO6, CORO7, COTL1, COX15, COX17, COX7A1, CPAMD8, CPAP, CPB1, CPD, CPEB1, CPEB4, CPNE4, CPNE5, CPNE6, CPNE9, CPSF1, CPSF6, CPT1A, CPVL, CPXM2, CRAMP1, CREB3,
CRIPAK, CRIPTO, CRISP2, CRISP3, CRISPLD1, CROCC, CRTC1, CRTC2, CRTC3, CRY2, CRYBB2, CRYBB3, CRYBG2, CRYBG3, CRYZL1, CSF3R, CSK, CSMD1, CSMD2, CSMD3, CSNK1A1, CSPG4, CSPG5, CSRNP2, CST5,
CSTF3, CTAGE1, CTAGE9, CTBP2, CTCF, CTCFL, CTDP1, CTDSPL2, CTNNA2, CTNNBIP1, CTNND1, CTNND2, CTRB2, CTSA, CTSB, CTSH, CTSK, CTTNBP2, CUBN, CUL1, CUL3, CUL5, CUL7, CUL9, CUX2,
CWC25, CWH43, CXCR6, CXXC1, CYB561A3, CYB5R1, CYB5R2, CYB5R5, CYFIP1, CYP11B1, CYP1A2, CYP20A1, CYP24A1, CYP26A1, CYP26B1, CYP2A13, CYP2F1, CYP2S1, CYP46A1, CYP4A11, CYP7A1, CYTH2, DAAM2, DAB1, DAB2,
DAGLA, DAGLB, DAPK1, DAW1, DAXX, DBX2, DCAF13, DCAF17, DCAF4, DCAF4L1, DCAF4L2, DCBLD1, DCBLD2, DCDC1, DCHS1, DCHS2, DCLK2, DCLK3, DCPS, DCTD, DCUN1D2, DCX, DDA1, DDB1, DDHD1,
DDI2, DDOST, DDR1, DDRGK1, DDX12P, DDX17, DDX28, DDX31, DDX39A, DDX41, DDX60L, DEDD, DEF8, DELE1, DENND1A, DENND1B, DENND3, DENND4A, DENND4B, DENND4C, DENND5A, DEPDC5, DEPDC7, DERA, DESI2,
DGKG, DGKH, DGKZ, DHRS1, DHRS12, DHRS7C, DHX33, DHX36, DHX40, DHX57, DHX58, DIAPH1, DIAPH3, DICER1, DIDO1, DIO1, DIO3, DIP2A, DIP2B, DIRAS1, DISP1, DISP2, DISP3, DKC1, DKK1,
DKK3, DLC1, DLEC1, DLG1, DLGAP1, DLGAP2, DLGAP4, DLL4, DMBT1, DMBX1, DMD, DMGDH, DMKN, DMRT3, DMRTA1, DMWD, DMXL1, DMXL2, DNAAF1, DNAAF2, DNAH1, DNAH10, DNAH11, DNAH12, DNAH14,
DNAH17, DNAH2, DNAH3, DNAH5, DNAH6, DNAH7, DNAH8, DNAH9, DNAI1, DNAJA1, DNAJB5, DNAJC1, DNAJC10, DNAJC11, DNAJC13, DNAJC25, DNAJC27, DNAJC6, DNMT3L, DNPEP, DNTT, DOCK1, DOCK10, DOCK2, DOCK4,
DOCK5, DOCK6, DOCK7, DOCK8, DOCK9, DOK5, DOP1A, DOP1B, DOT1L, DPEP3, DPF1, DPH1, DPH7, DPP3, DPP6, DPP7, DPP9, DPRX, DPY19L1, DPYD, DPYS, DPYSL2, DRC11, DRC12, DRC7,
DRD1, DSC2, DSCAM, DSG2, DSP, DST, DSTYK, DTL, DTNBP1, DUS2, DUS4L, DUSP10, DUSP12, DUSP4, DVL1, DVL3, DYNC1H1, DYNC1I1, DYRK4, DYSF, DZANK1, DZIP1L, E2F7, E2F8, EBAG9,
EBF4, ECE2, ECEL1, ECM2, ECPAS, ECT2, EDC4, EDNRB, EEA1, EED, EEF1A2, EEF2K, EEIG1, EEIG2, EFCAB6, EFCAB7, EFHB, EFHD1, EFL1, EFNA1, EFR3B, EFTUD2, EGFLAM, EGR1, EHBP1L1,
EHD2, EHHADH, EHMT1, EHMT2, EIF3D, EIF3E, EIF3F, EIF4A1, EIF4A3, EIF4G3, ELAVL1, ELAVL3, ELF4, ELFN2, ELL, ELL2, ELP1, ELP3, EMC1, EMC4, EME2, EMILIN2, EMILIN3, EML3, EML4,
EML6, EMP2, ENGASE, ENO3, ENOX1, ENTHD1, ENTPD7, ENTREP1, EOGT, EP300, EPAS1, EPB41L1, EPB41L3, EPB42, EPC2, EPHA10, EPHA2, EPHA3, EPHA4, EPHA6, EPHA7, EPHB1, EPHB2, EPHB4, EPHB6,
EPPIN, EPPK1, EPRS1, EPS8, EPS8L1, EPS8L2, ERBB2, ERBB3, ERBB4, ERC1, ERCC6, ERCC6L2, ERF, ERGIC2, ERH, ERI2, ERICH1, ERICH6B, ERMAP, ERN2, ERO1A, ERVW-1, ESCO2, ESF1, ESPL1,
ESRRB, ESRRG, ESYT2, ETFB, ETV3, ETV6, EVA1B, EVC, EVX2, EXD3, EXOC2, EXOC3L2, EXOC6B, EXOSC7, EXPH5, EXT1, EXTL3, EYA1, EYA4, EYS, EZH1, F13A1, F13B, F2, F5,
F7, FAABTP, FADS6, FAH, FAHD2A, FAHD2B, FAM120A, FAM124A, FAM131A, FAM131B, FAM135B, FAM151A, FAM163B, FAM167A, FAM177A1, FAM47B, FAM76A, FAM81A, FAM86B1, FAM89A, FAM8A1, FAM90A1, FAN1, FANCD2, FANCM,
FARP2, FASTKD1, FAT1, FAT2, FAT3, FAT4, FBLIM1, FBLN1, FBLN7, FBN1, FBN2, FBN3, FBXL6, FBXO15, FBXO16, FBXO38, FBXO45, FBXO6, FCER1A, FCGBP, FCHO2, FCHSD2, FCMR, FCN2, FCRL2,
FCRLB, FDXACB1, FDXR, FECH, FEM1A, FEN1, FER, FER1L6, FETUB, FFAR3, FGD5, FGD6, FGF1, FGF21, FGF22, FGG, FGGY, FHDC1, FHIP1B, FHIP2B, FIBCD1, FIBIN, FIGN, FILIP1, FILIP1L,
FLG, FLG2, FLNA, FLNC, FLRT1, FLT3, FLT3LG, FLVCR2, FMN2, FMNL1, FMNL3, FMO2, FN1, FN3K, FNBP4, FNDC3B, FNDC5, FOCAD, FOLH1, FOLR2, FOLR3, FOSL2, FOXB2, FOXJ1, FOXJ2,
FOXK2, FOXM1, FOXP1, FOXP4, FPGT, FRAS1, FREM1, FRG2C, FRMD5, FRMD8, FRMPD1, FRMPD3, FRMPD4, FRS2, FRY, FRZB, FSCN3, FSIP2, FSTL3, FTHL17, FUT6, FUT8, FXR1, FXYD5, FYCO1,
FYN, FZD1, FZD4, FZD7, FZR1, G3BP2, G6PC2, GABBR1, GABBR2, GABPB2, GABRB1, GABRD, GABRG2, GABRP, GABRR1, GAD1, GAD2, GAK, GAL3ST2, GAL3ST3, GALE, GALNT10, GALNT11, GALNT14, GALNT15,
GALNT17, GALNT6, GALNT7, GALNT8, GALR3, GANAB, GAP43, GAPVD1, GARNL3, GARS1, GAS2L1, GAS2L2, GATA2, GATA5, GATA6, GATC, GBF1, GBP1, GBP6, GBX1, GCH1, GCKR, GCM2, GCN1, GCNT3,
GDF3, GDF5, GDPD3, GEMIN8, GET4, GFM2, GGA3, GGCX, GGNBP2, GHSR, GIGYF1, GIMAP1, GIMAP6, GIPC2, GIT1, GIT2, GJA9, GJB3, GK, GLB1, GLB1L, GLB1L2, GLCE, GLDC, GLDN,
GLG1, GLI2, GLI3, GLIS1, GLIS3, GLRA3, GLYR1, GMDS, GNAS, GNB4, GNE, GNL1, GNL3L, GOLGA2, GOLGA4, GOLGA6C, GOLGA7B, GOLGA8R, GOLGB1, GOLM1, GOLT1A, GON4L, GP1BA, GPAT2, GPATCH3,
GPATCH8, GPC3, GPC4, GPD1, GPM6B, GPN2, GPR101, GPR108, GPR119, GPR137, GPR141, GPR146, GPR153, GPR155, GPR158, GPR161, GPR17, GPR173, GPR176, GPR179, GPR18, GPR180, GPR19, GPR25, GPR26,
GPR37L1, GPR50, GPR75, GPR83, GPR85, GPR87, GPRIN1, GPRIN3, GPS2, GPT, GPT2, GPX6, GRAMD1A, GRAP2, GRB10, GREB1, GRHL2, GRHPR, GRIA1, GRID1, GRID2, GRIK1, GRIK2, GRIN2A, GRIN2B,
GRIN2D, GRIN3A, GRIPAP1, GRK5, GRK7, GRM4, GRM5, GRM7, GRWD1, GRXCR1, GRXCR2, GSDMC, GSE1, GSK3A, GSTO2, GSTZ1, GTF2B, GTF2E1, GTF2IRD2, GTF3C1, GTF3C2, GTF3C4, GTF3C5, GTPBP2, GUCA1A,
GUCA1C, GUCY1A1, GUCY1B1, GUCY2C, GVQW1, GXYLT2, GYPA, GYS1, GZMH, GZMM, H1-10, H2BC11, H3-4, H4C11, HABP2, HACD1, HACE1, HADHA, HAP1, HAPLN1, HAPLN2, HAPLN4, HARBI1, HAS1, HAT1,
HAUS6, HCFC1, HCFC2, HCLS1, HCN3, HCST, HDAC7, HDAC9, HDC, HDHD5, HDLBP, HEATR5A, HEATR5B, HEBP1, HECW1, HEG1, HELZ, HELZ2, HEPACAM, HEPHL1, HERC1, HERC2, HERC5, HFM1, HGS,
HHAT, HHLA2, HIBCH, HIC2, HIF3A, HIPK2, HIRA, HIVEP1, HIVEP3, HK1, HK3, HLA-C, HLA-DPA1, HLA-DRB1, HLA-F, HMBOX1, HMCN1, HMGB4, HMGCS2, HMGXB3, HMGXB4, HNRNPCL1, HNRNPUL2, HOOK2, HORMAD1,
HOXA1, HOXA10, HOXA6, HOXC10, HOXD11, HP1BP3, HPD, HPS4, HPS5, HPSE2, HRAS, HRH3, HSD17B1, HSD17B14, HSD17B6, HSF1, HSF2BP, HSF4, HSF5, HSH2D, HSP90AA1, HSPA13, HSPA14, HSPA1A, HSPA1L,
HSPA2, HSPA4, HSPB7, HSPG2, HTATSF1, HTR1D, HTR1E, HTR2A, HTT, HUNK, HUS1B, HUWE1, HVCN1, HYAL2, HYDIN, HYOU1, IARS2, ICE1, IDE, IFFO1, IFI27L2, IFI30, IFIT2, IFNGR2, IFRD2,
IFT140, IFT172, IFT54, IFT57, IFT70A, IFT74, IFT80, IGDCC3, IGF2BP1, IGF2BP2, IGFALS, IGFBP6, IGSF3, IGSF8, IHH, IKBKE, IKZF1, IKZF4, IL12A, IL13RA1, IL17RE, IL1A, IL1R2, IL1RAP, IL25,
IL2RG, IL33, IL33R, IL34, IL36A, IL6ST, ILF3, IMPG2, INHBB, INPP4B, INPP5A, INPP5B, INPP5F, INPP5J, INPPL1, INSRR, INSYN2B, INTS1, INTS14, INTS2, INTS3, INTS4, INTS5, INTS8, INVS,
IP6K1, IP6K2, IPO11, IPO9, IPPK, IQCE, IQCF3, IQCN, IQGAP3, IQSEC1, IQSEC2, IQSEC3, IQUB, IRAK2, IRF2BP1, IRF2BPL, IRF6, IRF7, IRGQ, ISLR, ISLR2, ISM2, ISX, ISY1, ITCH,
ITGA1, ITGA10, ITGA2B, ITGA4, ITGA5, ITGA8, ITGA9, ITGAL, ITGAM, ITGAX, ITGB2, ITGB4, ITGB7, ITGB8, ITGBL1, ITIH2, ITIH4, ITIH6, ITK, ITPR1, ITPR2, ITPR3, ITPRIP, ITPRIPL1, ITSN1,
IZUMO3, JADE2, JAG2, JAK1, JAKMIP2, JAKMIP3, JMJD1C, JOSD1, JPH1, JPH2, JUN, KALRN, KANK1, KANK2, KANK3, KANSL3, KASH5, KAT6A, KAT6B, KATNB1, KBTBD6, KBTBD7, KCNA2, KCNA3, KCNA5,
KCNA6, KCNB1, KCNB2, KCNC4, KCND1, KCNH1, KCNH5, KCNH6, KCNH7, KCNH8, KCNIP2, KCNJ10, KCNJ11, KCNK9, KCNMA1, KCNN4, KCNQ1, KCNS1, KCNS2, KCNV1, KCTD10, KCTD17, KCTD20, KCTD3, KCTD7,
KDM1B, KDM2A, KDM3A, KDM3B, KDM4B, KDM4D, KDM4E, KDM5B, KDM6A, KDM6B, KEAP1, KHDRBS3, KHK, KIAA0930, KIAA1217, KIAA1549, KIAA1586, KIAA1614, KIAA1671, KIDINS220, KIF13A, KIF14, KIF16B, KIF18B, KIF1A,
KIF1B, KIF1C, KIF20A, KIF20B, KIF21A, KIF24, KIF26A, KIF26B, KIF2B, KIF2C, KIF5A, KIF5C, KIF6, KIF7, KIFC2, KIFC3, KIR3DL2, KITLG, KL, KLC1, KLC2, KLF10, KLF11, KLF15, KLF9,
KLHDC8A, KLHL17, KLHL18, KLHL21, KLHL22, KLHL25, KLHL27, KLHL3, KLHL31, KLHL33, KLHL38, KLHL40, KLHL42, KLHL5, KLK11, KLK6, KLRK1, KMT2C, KMT2D, KMT2E, KMT5C, KNDC1, KNL1, KPNA4, KPNB1,
KPRP, KRABD3, KRABD5, KRAS, KRT10, KRT18, KRT2, KRT23, KRT25, KRT28, KRT33B, KRT34, KRT6A, KRT6B, KRT73, KRT74, KRT8, KRT85, KRTAP1-1, KRTAP10-5, KRTAP17-1, KRTAP9-9, KSR1, KSR2, KTN1,
L1CAM, L3MBTL2, LAD1, LAMA1, LAMA3, LAMA5, LAMB1, LAMB4, LAMC1, LAPTM5, LARGE1, LARGE2, LARP1, LARP7, LARS1, LARS2, LASP1, LAT, LAT2, LATS1, LBP, LBX2, LCAT, LCE1A, LCN10,
LCOR, LCT, LDB1, LDHA, LDHD, LEF1, LEMD3, LENG8, LETM1, LETMD1, LGALS1, LGALS12, LGALS3BP, LGI3, LGR6, LHFPL4, LHFPL5, LHX1, LHX8, LIFR, LIG3, LILRA1, LILRA2, LILRA4, LILRA6,
LILRB5, LIMD1, LIN54, LINGO2, LINGO3, LIPE, LIPF, LIPJ, LIPM, LIPN, LITAF, LLGL1, LLGL2, LMLN, LMO2, LMOD1, LMTK1, LMTK3, LONP2, LOXL1, LOXL2, LPA, LPAR5, LPCAT4, LPGAT1,
LPP, LPXN, LRBA, LRFN1, LRG1, LRIF1, LRIG3, LRIT2, LRP1, LRP1B, LRP2, LRP4, LRP6, LRP8, LRRC2, LRRC28, LRRC30, LRRC32, LRRC37B, LRRC49, LRRC4B, LRRC53, LRRC56, LRRC61, LRRC63,
LRRC7, LRRC8A, LRRC8D, LRRCC1, LRRIQ1, LRRN1, LRRN4CL, LRRTM1, LRTOMT, LSM14B, LSP1, LSR, LTA, LTBP2, LTBR, LTF, LTN1, LUC7L2, LUZP1, LYN, LYPD5, LYPD6B, LYPLAL1, LYRM4, LYZL4,
LZTR1, LZTS1, LZTS3, MAB21L3, MACC1, MACF1, MACROH2A1, MAD1L1, MAFB, MAGI1, MAGI2, MAK16, MAMDC4, MAML2, MAN1A1, MAN2B2, MANBA, MANSC4, MAP1A, MAP1B, MAP2, MAP2K2, MAP2K3, MAP3K1, MAP3K11,
MAP3K12, MAP3K13, MAP3K15, MAP3K3, MAP3K9, MAP4K2, MAP4K4, MAP4K5, MAP6, MAP7D1, MAP7D3, MAPK7, MAPK8IP3, MAPKAP1, MAPKBP1, MAPT, MARCHF11, MARK4, MARS1, MARS2, MASP1, MAST2, MAST3, MAST4, MAT1A,
MATK, MATN1, MATN2, MATN4, MATR3, MBD2, MBD4, MBD5, MBD6, MBNL1, MC3R, MC5R, MCAM, MCCC2, MCF2L2, MCM3, MCM3AP, MCM4, MCM6, MCM8, MCUR1, MDFI, MDGA1, MDM4, MDN1,
MEA1, MEAK7, MED13L, MED16, MED20, MED26, MED31, MEF2A, MEF2D, MEGF10, MEGF11, MEGF8, MEIG1, MELK, MELTF, MEOX2, MEP1B, MESP2, MET, METRNL, METTL13, METTL22, METTL2B, METTL4, METTL6,
METTL9, MFN1, MFSD1, MFSD2A, MFSD6L, MGAM, MGAT3, MGAT4A, MGAT4B, MGLL, MGRN1, MIA3, MICA, MICAL3, MICB, MICU1, MID1, MIDN, MIER1, MIER3, MINDY3, MINK1, MIP, MIS18BP1, MITD1,
MITF, MKRN1, MLH3, MLPH, MLST8, MLXIP, MLXIPL, MLYCD, MMD2, MME, MMP14, MMP24, MMP25, MMP26, MMP9, MMRN2, MMS19, MMS22L, MN1, MNMIP1, MNS1, MNX1, MOB1A, MOCOS, MOCS1
